Compound: flunisolide
Species: Homo sapiens
Database: DSigDB
Evidence: approved drug, ChEMBL activity

Targets (5):
- CYP2C9 (cytochrome P450 family 2 subfamily C member 9)
- CYP2C19 (cytochrome P450 family 2 subfamily C member 19)
- CYP1A2 (cytochrome P450 family 1 subfamily A member 2)
- CYP3A4 (cytochrome P450 family 3 subfamily A member 4)
- CYP2D6 (cytochrome P450 family 2 subfamily D member 6 (gene/pseudogene))
